Leukemia acute myeloid
Mus musculus, miEAA, MNDR precursor

microRNAs (33):
- mmu-mir-10a
- mmu-mir-29c
- mmu-mir-30b
- mmu-mir-223
- mmu-mir-27b
- mmu-mir-365-1
- mmu-mir-193b
- mmu-mir-23b
- mmu-mir-196b
- mmu-mir-210
- mmu-mir-652
- mmu-mir-669c
- mmu-mir-18a
- mmu-mir-140
- mmu-mir-542
- mmu-mir-33
- mmu-mir-674
- mmu-mir-351
- mmu-mir-877
- mmu-mir-27a
- mmu-mir-298
- mmu-mir-22
- mmu-mir-192
- mmu-mir-15a
- mmu-mir-301a
- mmu-mir-296
- mmu-mir-23a
- mmu-mir-25
- mmu-mir-450b
- mmu-mir-503
- mmu-mir-155
- mmu-mir-7a-1
- mmu-mir-222
